Organism: Homo sapiens
Source: GenCC gene-disease validity submissions

Genes (1):
- STIM1 (stromal interaction molecule 1): definitive (autosomal dominant, Ambry Genetics); strong (autosomal dominant, Labcorp Genetics (formerly Invitae)) PMID:17965774 PMID:22154366; strong (autosomal dominant, PanelApp Australia) PMID:31448844; strong (autosomal dominant, G2P) PMID:23332920 PMID:24570283

Disease: myopathy, tubular aggregate, 1
Identifier: MONDO:0024531
